# vacuolar proton-transporting V-type ATPase complex

Organism: Candidozyma auris
Source: Gene Ontology annotations
Aspect: cellular component
Evidence codes: IEA electronic annotation

A proton-transporting two-sector ATPase complex found in the vacuolar membrane, where it acts as a proton pump to mediate acidification of the vacuolar lumen.

Genes annotated directly (2):
- B9J08_001150: part of, IEA
- CJI97_001456: part of, IEA

Further genes annotated to more specific terms (3):
- B9J08_002699
- CJI97_002751
- B9J08_001677

Identifier: GO:0016471
Synonyms: vacuolar hydrogen-translocating V-type ATPase complex
Parent terms: is a proton-transporting V-type ATPase complex; part of vacuolar membrane
Child terms with annotated genes: vacuolar proton-transporting V-type ATPase, V0 domain (1); vacuolar proton-transporting V-type ATPase, V1 domain (2)
